Relations of Homo sapiens DHCR7 in curated interaction databases, through Pathway Commons

DHCR7 interacts with ACP6 (BioGRID) [PMID 17353931]; ACTR1A (BioGRID) [PMID 34079125]; AGO2 (IntAct) [PMID 17932509]; AGR2 (BioGRID) [PMID 30575818]; AHCY (IntAct) [PMID 28877994]; ARF6 (BioGRID) [PMID 34079125]; ARHGAP36 (IntAct/BioGRID) [PMID 32203420]; ARL10 (BioGRID) [PMID 35844135]; ARL4D (BioGRID) [PMID 35844135]; AXL (IntAct/BioGRID) [PMID 35384245]; B3GAT1 (BioGRID) [PMID 34079125]; BCAP31 (BioGRID) [PMID 34079125]; BET1 (IntAct/BioGRID) [PMID 29568061]; BIRC3 (BioGRID) [PMID 30948266]; BMPR1A (BioGRID) [PMID 27684187]; BTF3 (BioGRID) [PMID 33644029]; CANX (BioGRID) [PMID 35271311]; CCDC47 (BioGRID) [PMID 35271311]; CCND1 (BioGRID) [PMID 21654808]; CD274 (BioGRID) [PMID 32941674]; CDC34 (BioGRID) [PMID 29564676]; CDC42 (BioGRID) [PMID 31871319]; CFTR (IntAct) [PMID 26618866, 31324722, 36012204]; CKAP4 (BioGRID) [PMID 34079125]; CLEC4D (BioGRID) [PMID 34709727].
DHCR7 interacts with CLEC4E (BioGRID) [PMID 34709727]; COIL (BioGRID) [PMID 34079125]; CTCF (BioGRID) [PMID 30459231]; CTSL (BioGRID) [PMID 34709727]; CTTN (IntAct) [PMID 28877994]; CUL3 (BioGRID) [PMID 35563538]; CUL7 (BioGRID) [PMID 24711643]; CXADR (BioGRID) [PMID 34079125]; CYB5R3 (BioGRID) [PMID 31536960]; CYLD (BioGRID) [PMID 27591049]; CYP2C9 (BioGRID) [PMID 34079125]; DCAF4 (BioGRID) [PMID 37689310]; DDRGK1 (BioGRID) [PMID 32807901]; DHCR24 (IntAct) [PMID 25637936]; DNAJC25 (BioGRID) [PMID 33957083]; DOCK3 (IntAct/BioGRID) [PMID 32203420]; E2F3 (IntAct) [PMID 22157815]; ELOVL5 (BioGRID) [PMID 34079125]; EMD (BioGRID) [PMID 34079125]; EP300 (BioGRID) [PMID 33742100]; ERBB2 (IntAct) [PMID 24189400]; ERGIC1 (BioGRID) [PMID 34079125]; ESR2 (BioGRID) [PMID 29509190]; ESRRB (BioGRID) [PMID 24189400]; EXD2 (BioGRID) [PMID 32877691].
DHCR7 interacts with EZH2 (BioGRID) [PMID 36517590]; FADS1 (IntAct/BioGRID) [PMID 17353931]; FAM20C (BioGRID) [PMID 32149426]; FGFR3 (IntAct/BioGRID) [PMID 35384245]; FLT1 (IntAct/BioGRID) [PMID 35384245]; FLT3 (IntAct/BioGRID) [PMID 35384245]; GJD3 (BioGRID) [PMID 34079125]; H3-3A (BioGRID) [PMID 36089195]; H3-3B (BioGRID) [PMID 36089195]; H3C1 (BioGRID) [PMID 36089195]; H3C10 (BioGRID) [PMID 36089195]; H3C11 (BioGRID) [PMID 36089195]; H3C12 (BioGRID) [PMID 36089195]; H3C2 (BioGRID) [PMID 36089195]; H3C3 (BioGRID) [PMID 36089195]; H3C4 (BioGRID) [PMID 36089195]; H3C6 (BioGRID) [PMID 36089195]; H3C7 (BioGRID) [PMID 36089195]; H3C8 (BioGRID) [PMID 36089195]; HK1 (BioGRID) [PMID 31536960]; HSD17B11 (BioGRID) [PMID 34079125]; HSD3B7 (BioGRID) [PMID 34079125]; HSF1 (BioGRID) [PMID 36339263]; IDH3A (BioGRID) [PMID 35271311]; ILK (IntAct) [PMID 17353931].
DHCR7 interacts with ISG15 (IntAct) [PMID 26259872]; ISLR (BioGRID) [PMID 33961781]; KRAS (IntAct/BioGRID) [PMID 30194290]; LAMP2 (BioGRID) [PMID 34079125]; LAMP3 (BioGRID) [PMID 34079125]; LAMTOR1 (BioGRID) [PMID 34079125]; LGALS9 (BioGRID) [PMID 31995728]; LMAN1 (BioGRID) [PMID 34079125]; LMBR1L (BioGRID) [PMID 31073040]; LMNB1 (BioGRID) [PMID 34079125]; LNPK (BioGRID) [PMID 34079125]; LRRC31 (BioGRID) [PMID 33005030]; LRRC59 (BioGRID) [PMID 34079125]; LRRK2 (IntAct) [PMID 31046837]; LTN1 (IntAct/BioGRID) [PMID 26496610]; MAPT (IntAct) [PMID 35063084]; MARCKS (BioGRID) [PMID 34079125]; MFSD4A (BioGRID) [PMID 33961781]; MMS19 (BioGRID) [PMID 22678362]; NAPA (IntAct) [PMID 28877994]; NAPG (IntAct) [PMID 28877994]; NCLN (BioGRID) [PMID 35271311]; NDN (IntAct/BioGRID) [PMID 17353931]; NHLRC2 (BioGRID) [PMID 30397336]; NR2C2 (BioGRID) [PMID 30463901].
DHCR7 interacts with NR3C1 (BioGRID) [PMID 35124280]; NRAS (IntAct/BioGRID) [PMID 30194290]; NUP155 (BioGRID) [PMID 34079125]; OTULINL (BioGRID) [PMID 31056421]; PANX1 (BioGRID) [PMID 34079125]; PARP1 (BioGRID) [PMID 34079125]; PEX3 (BioGRID) [PMID 34079125]; PGRMC1 (BioGRID) [PMID 35271311]; PHGDH (IntAct) [PMID 28877994]; PLEKHA4 (BioGRID) [PMID 31091453]; PLEKHA7 (IntAct) [PMID 28877994]; PLEKHG6 (BioGRID) [PMID 32203420]; POLR1G (BioGRID) [PMID 34079125]; POMK (IntAct/BioGRID) [PMID 32707033]; PRKCB (IntAct/BioGRID) [PMID 31980649]; PRKCI (IntAct/BioGRID) [PMID 31980649]; PRKN (BioGRID) [PMID 35509820]; PTPN1 (BioGRID) [PMID 27432908]; PTPN5 (BioGRID) [PMID 27432908]; PXMP2 (BioGRID) [PMID 34079125]; RAB11A (BioGRID) [PMID 34079125]; RAB2A (BioGRID) [PMID 34079125]; RAB35 (BioGRID) [PMID 34079125]; RAB3B (BioGRID) [PMID 34079125]; RAB4A (BioGRID) [PMID 34079125].
DHCR7 interacts with RAB5C (BioGRID) [PMID 34079125]; RAB9A (BioGRID) [PMID 34079125]; RAC1 (BioGRID) [PMID 31871319]; RAC2 (BioGRID) [PMID 31871319]; RAC3 (BioGRID) [PMID 31871319]; RAF1 (BioGRID) [PMID 36244648]; RB1CC1 (BioGRID) [PMID 34226595]; REEP5 (BioGRID) [PMID 34079125]; RHBDD1 (BioGRID) [PMID 31177093]; RHOA (BioGRID) [PMID 31871319]; RHOB (BioGRID) [PMID 31871319, 34079125]; RHOBTB1 (BioGRID) [PMID 31871319]; RHOBTB2 (BioGRID) [PMID 31871319]; RHOC (BioGRID) [PMID 31871319]; RHOD (BioGRID) [PMID 31871319]; RHOF (BioGRID) [PMID 31871319]; RHOG (BioGRID) [PMID 31871319]; RHOH (BioGRID) [PMID 31871319]; RHOJ (BioGRID) [PMID 31871319]; RHOQ (BioGRID) [PMID 31871319]; RHOU (BioGRID) [PMID 31871319]; RHOV (BioGRID) [PMID 31871319]; RNASEL (IntAct/BioGRID) [PMID 32707033]; RND1 (BioGRID) [PMID 31871319]; RND2 (BioGRID) [PMID 31871319].
DHCR7 interacts with RND3 (BioGRID) [PMID 31871319]; RNF113A (BioGRID) [PMID 35819319]; RNF4 (BioGRID) [PMID 29180619]; RPN1 (IntAct/BioGRID) [PMID 28877994, 34079125]; RPN2 (BioGRID) [PMID 34079125]; RPRD1B (IntAct) [PMID 28877994]; RPSA (IntAct) [PMID 28877994]; RRBP1 (IntAct) [PMID 28877994]; RRP1B (IntAct) [PMID 20926688]; RSPRY1 (IntAct) [PMID 28877994]; SAFB (IntAct) [PMID 28877994]; SAR1A (BioGRID) [PMID 35844135]; SDC4 (IntAct) [PMID 28877994]; SEC13 (IntAct) [PMID 28877994]; SEC23A (IntAct) [PMID 28877994]; SEC23B (IntAct) [PMID 28877994]; SEC24C (IntAct) [PMID 28877994]; SEC61B (BioGRID) [PMID 34079125]; SEC62 (BioGRID) [PMID 34079125]; SEH1L (IntAct) [PMID 28877994]; SEMA7A (IntAct) [PMID 28877994]; SEPHS1 (IntAct) [PMID 28877994]; SEPTIN2 (IntAct) [PMID 28877994]; SEPTIN7 (IntAct) [PMID 28877994]; SERPINH1 (IntAct) [PMID 28877994].
DHCR7 interacts with SET (IntAct) [PMID 28877994]; SETD1A (IntAct) [PMID 28877994]; SF1 (IntAct) [PMID 28877994]; SFPQ (IntAct) [PMID 28877994]; SGF29 (IntAct) [PMID 28877994]; SGTA (IntAct) [PMID 28877994]; SH3GL1 (IntAct) [PMID 28877994]; SH3KBP1 (IntAct) [PMID 28877994]; SHKBP1 (IntAct) [PMID 28877994]; SIPA1L3 (IntAct) [PMID 28877994]; SLBP (IntAct) [PMID 28877994]; SLC16A11 (IntAct) [PMID 28666119]; SLC25A51 (BioGRID) [PMID 32877691]; SMN1 (IntAct) [PMID 28877994]; SMN2 (IntAct) [PMID 28877994]; SMTN (IntAct) [PMID 28877994]; SNAI1 (BioGRID) [PMID 29331416]; SNRNP70 (IntAct) [PMID 28877994]; SNW1 (IntAct) [PMID 28877994]; SNX9 (IntAct) [PMID 28877994]; SORBS1 (IntAct) [PMID 28877994]; SORBS2 (IntAct) [PMID 28877994]; SPINT1 (IntAct) [PMID 28877994]; SPTAN1 (IntAct) [PMID 28877994]; SPTBN1 (IntAct) [PMID 28877994].
DHCR7 interacts with SQSTM1 (IntAct) [PMID 28877994]; SRC (IntAct) [PMID 28877994]; SRRM2 (IntAct) [PMID 28877994]; SRRT (IntAct) [PMID 28877994]; SSR1 (IntAct/BioGRID) [PMID 28877994, 34079125]; STAU1 (BioGRID) [PMID 23125841]; STOML2 (IntAct) [PMID 28877994]; STON2 (IntAct) [PMID 28877994]; STX4 (BioGRID) [PMID 34079125]; STX7 (BioGRID) [PMID 34079125]; SYNE3 (BioGRID) [PMID 34079125]; SYVN1 (BioGRID) [PMID 32614325]; TBC1D32 (BioGRID) [PMID 32060556]; TCTN2 (IntAct/BioGRID) [PMID 26638075]; TCTN3 (IntAct/BioGRID) [PMID 26638075]; TGOLN2 (IntAct/BioGRID) [PMID 29568061, 35696571]; TIPARP (BioGRID) [PMID 35439318]; TMEM41B (BioGRID) [PMID 30352685]; TMPRSS11B (BioGRID) [PMID 34709727]; TMPRSS2 (BioGRID) [PMID 34709727]; TMPRSS4 (BioGRID) [PMID 34709727]; TMT1A (BioGRID) [PMID 34079125]; TNIK (IntAct) [PMID 17353931]; TOMM40 (BioGRID) [PMID 31536960]; TOMM5 (BioGRID) [PMID 31536960].
DHCR7 interacts with TOR1A (IntAct/BioGRID) [PMID 17353931]; TRIM14 (BioGRID) [PMID 29053956]; TRIM67 (BioGRID) [PMID 36215168]; UBC (BioGRID) [PMID 16196087]; VDAC1 (BioGRID) [PMID 31536960]; VDAC3 (BioGRID) [PMID 31536960]; VIRMA (BioGRID) [PMID 29507755]; WDR5 (BioGRID) [PMID 33022573]; ZRANB1 (BioGRID) [PMID 35944360].